Organism: Homo sapiens
Source: miEAA, NPInter mature

microRNAs (88):
hsa-miR-10a-3p, hsa-miR-10b-3p, hsa-miR-1205, hsa-miR-1208, hsa-miR-122-3p, hsa-miR-1231, hsa-miR-1236-3p, hsa-miR-127-3p, hsa-miR-1272, hsa-miR-1286, hsa-miR-129-2-3p, hsa-miR-141-3p, hsa-miR-145-3p, hsa-miR-146b-3p, hsa-miR-181a-2-3p, hsa-miR-183-3p, hsa-miR-186-3p, hsa-miR-1912-3p, hsa-miR-193b-3p, hsa-miR-200a-3p, hsa-miR-203a-3p, hsa-miR-204-5p, hsa-miR-2054, hsa-miR-20a-3p, hsa-miR-211-5p,
hsa-miR-2115-3p, hsa-miR-2117, hsa-miR-221-3p, hsa-miR-224-3p, hsa-miR-26a-1-3p, hsa-miR-26a-2-3p, hsa-miR-299-3p, hsa-miR-3122, hsa-miR-3130-3p, hsa-miR-3133, hsa-miR-3143, hsa-miR-3149, hsa-miR-3156-5p, hsa-miR-3157-5p, hsa-miR-3198, hsa-miR-339-3p, hsa-miR-33a-3p, hsa-miR-340-3p, hsa-miR-370-3p, hsa-miR-376a-3p, hsa-miR-376b-3p, hsa-miR-376c-3p, hsa-miR-380-3p, hsa-miR-384, hsa-miR-409-3p,
hsa-miR-4271, hsa-miR-4307, hsa-miR-4309, hsa-miR-4320, hsa-miR-452-3p, hsa-miR-466, hsa-miR-493-3p, hsa-miR-509-3-5p, hsa-miR-509-3p, hsa-miR-516a-3p, hsa-miR-516b-3p, hsa-miR-518d-3p, hsa-miR-518e-3p, hsa-miR-518f-3p, hsa-miR-519a-3p, hsa-miR-519b-3p, hsa-miR-519c-3p, hsa-miR-520c-3p, hsa-miR-522-3p, hsa-miR-523-3p, hsa-miR-526a-5p, hsa-miR-541-3p, hsa-miR-543, hsa-miR-548b-3p, hsa-miR-548d-3p,
hsa-miR-548t-5p, hsa-miR-575, hsa-miR-576-3p, hsa-miR-589-3p, hsa-miR-596, hsa-miR-616-3p, hsa-miR-627-5p, hsa-miR-630, hsa-miR-633, hsa-miR-671-3p, hsa-miR-891b, hsa-miR-942-5p, hsa-miR-944

microRNA set: RB1CC1
